Organism: Rattus norvegicus
Source: Gene Ontology annotations
Aspect: biological process
Evidence codes: IBA biological aspect of ancestor; IDA direct assay; IEA electronic annotation; IEP expression pattern; IMP mutant phenotype; ISO sequence orthology; ISS sequence or structural similarity

Genes annotated directly (18):
- App (amyloid beta precursor protein): involved in, IEP PMID:18583042
- Aqp1 (aquaporin 1): involved in, ISS; ISO
- Aqp2 (aquaporin 2): involved in, ISO
- Atp7a (ATPase copper transporting alpha): involved in, IDA PMID:20671235; IEP PMID:23174565; IEA
- Atp7b (ATPase copper transporting beta): involved in, IEP PMID:24614235; IMP PMID:24614235; IEA
- Bace1 (beta-secretase 1): involved in, IEP PMID:18583042
- Becn1 (beclin 1): involved in, IEP PMID:22540380
- Cyp1a1 (cytochrome P450, family 1, subfamily a, polypeptide 1): involved in, IEP PMID:24599699
- Cyp1a2 (cytochrome P450, family 1, subfamily a, polypeptide 2): involved in, IEP PMID:24599699
- Daxx (death-domain associated protein): involved in, ISS; ISO
- Eln (elastin): involved in, IEP PMID:18847363
- Hsf1 (heat shock transcription factor 1): involved in, ISO
- Map1lc3a (microtubule-associated protein 1 light chain 3 alpha): involved in, IEP PMID:22540380
- Nfe2l1 (NFE2 like bZIP transcription factor 1): acts upstream of or within, ISO
- Nfe2l2 (NFE2 like bZIP transcription factor 2): acts upstream of or within, ISO
- Prnp (prion protein): acts upstream of or within, ISO | involved in, IBA
- Snca (synuclein alpha): involved in, IEA; ISO
- Txnrd1 (thioredoxin reductase 1): involved in, IEP PMID:19781568

Genes annotated directly: involved in, IBA (5):
Mt4 Mt2 Mt3 Mt1a Prnd

GO term: cellular response to copper ion
Any process that results in a change in state or activity of a cell (in terms of movement, secretion, enzyme production, gene expression, etc.) as a result of a copper ion stimulus.
Identifier: GO:0071280
Synonyms: cellular response to copper
Parent terms: is a response to copper ion; is a cellular response to metal ion
Child terms with annotated genes: cellular detoxification of copper ion (1)
